ZNF254 (zinc finger protein 254)
Homo sapiens, ChEA3 tissue library, lymphatic

Content: genes co-expressed with the factor in samples of this tissue

Co-expressed genes (300):
GPATCH2L, ZNF124, ZNF717, LRIG2, LCOR, TLK2, ZMYM4, TULP4, ZNF813, MGA, ZNF678, ZNF525, MTAP, ZNF519, SLC35A3, RBM12B, LCORL, MYO9A, BIRC6, PTCH2, ZNF626, IPO5P1, CREB1, RP11-1023L17.1, RIC1,
UBE3A, CFAP92, KANSL1L, STXBP4, ERBIN, PUS7L, DMXL1, SYNJ2BP, MCPH1, ZKSCAN2, ZNF43, BEND3, DLEU1, ZNF644, PPP4R2, TET1, RP11-124L9.2, GUSBP1, AL023806.1, PGGT1B, ZNF260, ZNF493, BICD1, CTD-2245F17.3, PHF20L1,
ANKRD20A11P, MAP3K1, PSPC1, NBEA, ALG10B, ZNF583, ZNF286A, ZNF765, ZNF148, GAN, RP5-1021I20.4, ZNF417, CUL5, ZC3H11D, CDKL5, ZRANB1, GANC, SKINT1L, POLK, BRWD1, ZNF605, RPL23AP82, ZNF737, LRRC58, ZNF730,
RNF169, RP11-39E3.4, NIN, C12orf60, SMG1P6, ZNF28, HMBOX1, ZC3H6, ZNF727, ZNF280D, ZNF670-ZNF695, ANKRD36BP2, PRTG, ZFY, ZNF141, RPS4XP16, H3C13, ANKRD36C, VPS8, ARFGEF1, MALRD1, LONP2, H2BC18, CCDC90B, ZNF480,
RAB11FIP2, ZNF788P, CTD-2560C21.1, SLC25A24P1, FRYL, CHD6, BAGE2, NSD1, ZNF625, DET1, CSNK1G3, ZNF780B, ZBTB35, GDAP2, ACSM3, TRIP11, ZNF780A, H2BC26, ZNF608, ERV3-1, MORC3, MIER3, ZNF610, ZBTB44, DMAC2L,
ZSCAN12, Z97634.3, ZNF844, CILK1, CTD-2311M21.2, TMEM161B, ZNF91, ZNF805, PARG, SBF2, EFHC1, ZNF675, RP11-226E21.4, ZNF969P, WRN, CEP97, DOP1A, PPP6R3, SLC9A7, CEP350, ATOSA, MCM9, CCDC171, SCAND3P1, WHAMMP3,
ZNF529, ZNF564, ZNF701, RP11-313J2.1, DIS3L, UBE2Q2P2, UNC119B, AC003989.3, ZNF559-ZNF177, TAB3, OBI1, RP11-646I6.3, GABPA, IQANK1, ZNF383, ZNF708, ALMS1, PTP4A1P3, RPL21P32, ZNF286B, PBRM1, RP11-59H1.1, GLRX5, RP11-345P4.6, DNM1P47,
BAZ2B, TMSB4XP6, TAS2R64P, EPC1, DENND6A, TAF1, THUMPD3, HEATR5A, GTF2H2C, SMAD2, UFL1, USP34, ATP10B, RP11-52B19.10, ZNF808, ATR, PIK3CA, LINC00680, ZNF154, MRPS6P2, RP11-72I2.1, KNOP1, C1QTNF3-AMACR, RP11-10O17.1, SLCO5A1,
CHL1, FBXW8, MDM2, ZNF407, HERC2, NREP, CEP162, ZDHHC20, DNAJB14, CSNK2A1, FAM149B1, BPTF, SETMAR, KIAA1143, ZNF778, TMEM167AP1, HMGN2P28, DIP2B, ZNF137P, DELEC1, TMF1, LINC01347, ZNF551, GNRHR, THAP9,
RP11-481A20.10, SCN3A, TRPV6, ACBD3, RAB3GAP1, FGF13, ZNF345, SLC25A51, BMF, TTBK2, GS1-124K5.8, ZNF566, ZNF714, PCDHA4, ACOT11, SLX4IP, NMNAT1, KIAA1958, DHX29, CDC42EP3P1, TAC4, RP11-274B21.1, H1-4, RP11-1195F20.7, H2BC21,
EIF2AK3, RSF1, METTL6, CASK, H1-12P, H1-6, MRPS31P5, SUGT1P2, DNAL1, AFG1L, TAS2R3, KDM5A, LRRC37A15P, WDR74, PDS5A, CERS6, CACNB4, TAS2R30, HSPA14, SCAF11, CTD-2554C21.2, ZFP30, KIAA2012, JMJD1C, COG8,
MEAK7, NCBP3, BRI3BP, ALG10, HEATR3, XX-CR54.1, TRAJ33, SLC38A6, CHML, NRIP1, EFL1, KDM4A, STRBP, UBL5P4, STXBP5, LIMD1, RP11-252A24.2, TLL2, SECISBP2L, RP11-287J9.1, FDPSP7, ZNF891, CEP170, LRRC37A17P, FOXN3
